# positive regulation of bone resorption

Organism: Homo sapiens
Source: miEAA, miRPathDB GO Biological process mature

microRNAs (5):
- hsa-miR-99b-3p
- hsa-miR-218-5p
- hsa-miR-200a-3p
- hsa-miR-133a-5p
- hsa-miR-23b-3p
